Organism: Saccharomyces cerevisiae S288C
Source: Alliance of Genome Resources disease annotations
Evidence codes: IEA electronic annotation

Associated genes (1):
- GCN5 (histone acetyltransferase GCN5): implicated via orthology, IEA based on Gcn5 (Dme)

Further genes annotated to more specific terms (11):
BNI1, COQ8, DPL1, MDR1, NIC96, NUP120, NUP133, NUP192, NUP84, NUP85, RDI1

Disease: familial nephrotic syndrome
A nephrotic syndrome that has material basis in genetic mutations.
Identifier: DOID:2590
Synonyms: CNF; congenital nephrosis; congenital nephrotic syndrome; genetic nephrotic syndrome; hereditary nephrotic syndrome; hereditary nephrotic syndromes
Parent terms: is a monogenic disease; is a nephrotic syndrome
Child terms with annotated genes: nephrotic syndrome type 24 (1); nephrotic syndrome type 20 (1); RENI syndrome (1); nephrotic syndrome type 13 (1); nephrotic syndrome type 11 (1); nephrotic syndrome type 12 (1); nephrotic syndrome type 8 (1); nephrotic syndrome type 9 (1); nephrotic syndrome type 17 (1); nephrotic syndrome type 18 (1); nephrotic syndrome type 19 (1)
